Organism: Candida albicans SC5314
Source: Gene Ontology annotations
Aspect: biological process
Evidence codes: IBA biological aspect of ancestor; IEA electronic annotation; IMP mutant phenotype

Genes annotated directly (6):
- CDC6 (AAA family ATPase): acts upstream of or within, IEA | involved in, IBA
- MCM2 (MCM DNA helicase complex subunit): acts upstream of or within, IMP PMID:33514624; IEA
- MCM6 (MCM DNA helicase complex subunit): acts upstream of or within, IEA
- ORC4 (origin recognition complex subunit 4): acts upstream of or within, IMP PMID:33514624 | involved in, IBA
- POL1 (DNA-directed DNA polymerase alpha catalytic subunit): acts upstream of or within, IEA
- SCM3: acts upstream of or within, IMP PMID:33514624

Genes annotated directly: involved in, IBA (14):
ORC5, CAALFM_C703850WA, CAALFM_C107490CA, CAALFM_C306630WA, CAALFM_C208380CA, PRI2, ORC3, CAALFM_C107260CA, ORC1, CDC45, CAALFM_CR03340CA, PSF3, CDC46, CDC47

Further genes annotated to more specific terms (7):
CDC7, CAALFM_C505350WA, POL2, MCM3, PSF1, DPB2, CDC54

GO term: DNA replication initiation
The process in which DNA-dependent DNA replication is started; it begins when specific sequences, known as origins of replication, are recognized and bound by the origin recognition complex, followed by DNA unwinding.
Identifier: GO:0006270
Synonyms: DNA-dependent DNA replication initiation
Parent terms: is a DNA metabolic process; part of DNA-templated DNA replication
Child terms with annotated genes: cell cycle DNA replication initiation (13)
